Compound: WAY-348544
Species: Homo sapiens
Database: Probes & Drugs

Targets (7):
- GAA (alpha glucosidase): biochemical pActivity 4.45
- HTT (huntingtin): biochemical pActivity 4.7
- KDM4E (lysine demethylase 4E): biochemical pActivity 4.45
- LMNA (lamin A/C): biochemical pActivity 4.45
- MAPT (microtubule associated protein tau): biochemical pActivity 4.85
- NPSR1 (neuropeptide S receptor 1): biochemical pActivity 4.6
- RORC (RAR related orphan receptor C): biochemical pActivity 5.5
